NEK6 (NIMA related kinase 6)
Homo sapiens, KEA3, mentha library

Content: binding partners from mentha

Interacting proteins (152):
NSF, MCM7, KRT31, KRT75, GRIP1, GOLGA6L2, IPO4, GFAP, PHF1, GIGYF1, SLC1A5, NUDT16L1, CDC42, DYNLL1, NEK9, ZC2HC1C, ZRANB1, DES, COPG2, SLC3A2, PBX4, IKZF3, KRT34, ZNF688, TRIP4,
TRAF2, CTBP2, HSCB, TRIM23, PIN1, PAK6, ZNF438, MYO1C, FAM220A, RELB, BHLHE40, HOOK2, CCAR2, PPP1R16A, TCF4, TCF12, KRT40, USP9X, DERA, SMUG1, GCN1, EML4, ZNF587, BEND7, SMC2,
MYOZ3, NFATC1, PCID2, CBY2, KDELR1, IKZF1, TLE5, ATF4, RUVBL2, IHO1, PTPN21, CIRSR, CFP, NEK6, ZNF774, RIMBP3, EML3, HOXB6, TRIM54, PRDX3, WEE1, NCAPG2, ZNF343, PRDM6, HACD3,
LNX1, PRAM1, KIAA1328, ARRB1, SMC1A, EML2, CDC37, IL13RA2, SAXO1, CEP76, ANKRA2, XPO5, MYOG, MYO1A, RBBP6, SPRY3, LAMP3, LZTS2, VIM, DNAAF5, RBAK, CCDC85B, METTL15, ZFP90, PLEKHA7,
PICK1, KRTAP10-8, KRT8, LZTS1, SMC3, UCK2, PKM, FHL5, INCA1, NECAB2, PTN, PTPRD, XIAP, SH3RF2, TASOR2, NEK7, FANCI, TRIM27, HOXA1, FOXJ3, EFHC2, NEFL, MRGPRG-AS1, PSMD2, SORBS3,
LAMP2, AHSA1, HSD17B14, SURF4, RBL1, KATNBL1, ERCC6L2, ZNF24, UBXN11, NCAPD2, DDIT4L, TNK2, MBD3L1, RPS7, DPH2, NUP93, CCDC120, COG6, TFIP11, KRTAP13-3, MTHFD1L, LRPPRC, ZCCHC7, NIF3L1, ARHGAP33,
KCTD5, TNPO3
